MTERFD1
Homo sapiens, Enrichr library BioPlex 2017

Set type: proteins that physically interact with the named protein or belong to its complex
Resource: http://bioplex.hms.harvard.edu/

Genes (16):
- HNRNPA1 (heterogeneous nuclear ribonucleoprotein A1)
- MRPL50 (mitochondrial ribosomal protein L50)
- DDX28 (DEAD-box helicase 28)
- RBM42 (RNA binding motif protein 42)
- FASTKD2 (FASTK mitochondrial RNA regulator 2)
- FBXW11 (F-box and WD repeat domain containing 11)
- MRPL4 (mitochondrial ribosomal protein L4)
- ZNF331 (zinc finger protein 331)
- MRPL39 (mitochondrial ribosomal protein L39)
- TRA2A (transformer 2 alpha homolog)
- ZFC3H1 (zinc finger C3H1-type containing)
- CDX1 (caudal type homeobox 1)
- RBMX (RNA binding motif protein X-linked)
- RPL6 (ribosomal protein L6)
- ZNF324B (zinc finger protein 324B)
- ZC3H3 (zinc finger CCCH-type containing 3)
